Set: HS746T
Species: Homo sapiens
Database: Harmonizome dataset DepMap CRISPR Gene Dependency
Description: Stomach Adenocarcinoma cell line (Cancer Dependency Map)
Link: https://depmap.org/portal/cell_line/ACH-000616
Set type: cell line
Association: gene-cell line associations by sensitivity of cell line to gene knockdown
Measurement: relative cell proliferation

Genes (220):
ASZ1, ASB4, ACTL6B, MYBL1, VWC2, FITM2, CYP7A1, CFAP70, KRTAP15-1, TMPRSS12, CYP3A7, LIPE, OCM2, WNT2, SAMHD1, CAV2, SMR3A, SFXN2, DLX5, ZNF74, OR2AE1, TAT, UNC13C, ADAM30, TSSK2,
SHISA2, HELT, CAPZA2, NKX2-1, DLX6, ETAA1, CCDC159, ARVCF, MAT1A, BTC, LALBA, ADAP2, TXNDC17, SAP25, DMKN, GAB1, EPHB1, BTBD17, SPMAP2L, ARL9, COQ8A, FKBP8, LAX1, CIMIP7, MYOZ1,
CXCL6, LAMB4, AGRP, LCE3C, STX11, CCDC184, RAB18, MTX2, H3C2, SCARF2, YAF2, AANAT, KCNN4, BMP15, TAB1, OR51B4, IL17RA, SULT1A1, ARHGEF40, RBP4, PENK, IGSF21, PDX1, CALN1, FAIM2,
SDC1, TACR3, GNAS, PAQR9, ZNF284, PLTP, ZAR1, FGFR1OP2, NLRP1, PCDH8, TFPI2, PF4, CADM4, BIN2, TLCD3B, ORAI2, TLR9, NMNAT2, GUSB, CDV3, RTN4, FBP1, TP53BP1, PEG10, KCTD5,
AP3M1, PCDHGA3, QPRT, MBLAC1, PCDH19, USP17L10, PTPN1, TPD52, CDC25B, HAO1, PABPN1L, BCAP31, ASIC1, PPP2R5C, CCL28, TPST1, AP3M2, AQP2, ZCCHC13, ZNF236, NMBR, HIC1, PCOLCE, DKK3, ATP6V0E1,
EPS8L3, ARID3C, ASPM, TMEM121B, ZBTB7C, PDZK1IP1, PRSS36, DNAJC15, CDH12, BTRC, DTWD2, OR51I2, POU1F1, SLC7A4, CXCL17, ZNF225, POTEH, DNAJB1, AQP5, POU4F2, ZBTB7A, CELF4, FTO, B3GNT9, ADA2,
PNCK, EPB42, VKORC1L1, THBS2, ANAPC13, KLHL3, TROAP, ANXA4, CNNM1, MYL7, PSTPIP1, C3orf38, ATF7, ITM2C, TES, GDF7, FCHO2, SLC22A9, PLAC8, VPS36, PPP2R2A, LHX6, PRSS38, MTA2, IKZF4,
CSDE1, PHGDH, SMPD3, FRAT1, TRIP6, JPH4, OR6C68, GP1BB, ST8SIA3, TSSK3, ZNF18, IGFBP1, DNAH7, DDX4, CDH16, ATP7A, HDHD5, XKR4, GRIK5, CLTCL1, BEND4, LRIT1, HSD3B2, FOXM1, PSME1,
GFAP, LCMT1, YES1, AFM, KPTN, ADAMTS4, OSBPL6, SLC22A10, BCAR1, NIBAN3, CEP85L, JCAD, TPM2, HNRNPA2B1, TMT1A, C11orf87, CHCHD7, CDHR3, COX4I2, PTPN21
